Ebola virus disease
Homo sapiens, Alliance of Genome Resources disease annotations

A viral infectious disease that is a hemorrhagic fever, has material basis in Bundibugyo virus (Orthoebolavirus bundibugyoense), Sudan ebolavirus (Orthoebolavirus sudanense), Tai Forest ebolavirus (Orthoebolavirus taiense), or Zaire ebolavirus (Orthoebolavirus zairense), which are transmitted by contact with the body fluids of an infected animal or person, transmitted by contaminated fomites, or transmitted by infected medical equipment. The infection has symptom fever, has symptom headache, has symptom joint pain, has symptom muscle aches, has symptom sore throat, has symptom weakness, has symptom diarrhea, has symptom vomiting, has symptom stomach pain, has symptom rash, has symptom red eyes, has symptom hiccups, and has symptom internal and external bleeding.

Identifier: DOID:4325
Synonyms: Ebola; Ebola disease; Ebola hemorrhagic fever; Ebola Infection; Ebola virus infection
Parent terms: is a Filoviridae Infections; is a Viral Hemorrhagic Fevers
Evidence codes: IEP expression pattern

Associated genes (2):
- CD163 (CD163 molecule): marker, IEP PMID:30666927
- IL3 (interleukin 3): marker, IEP PMID:20957152
